Organism: Aspergillus nidulans FGSC A4
Source: Gene Ontology annotations
Aspect: biological process
Evidence codes: IBA biological aspect of ancestor

Genes annotated directly (1):
- nuf2 (kinetochore-associated Ndc80 complex subunit NUF2): involved in, IBA

Further genes annotated to more specific terms (15):
- ANIA_00957 (uncharacterized protein)
- ANIA_00960 (MIND complex subunit MTW1)
- ANIA_02088 (uncharacterized protein)
- ANIA_02886 (protein katA)
- ANIA_04360 (CENP-N/CHL4 family protein)
- ANIA_04835 (uncharacterized protein)
- ANIA_05115 (Cupin domain protein)
- ANIA_05911 (putative chromatin remodeling complex subunit (Arp8))
- ANIA_06554 (histone H3 family protein)
- ANIA_06600 (Mis6 domain protein)
- ANIA_06828 (putative GATA transcription factor (Ams2))
- ANIA_07440 (SHNi-TPR domain-containing protein)
- ANIA_10643 (uncharacterized protein)
- hhtA (histone H3)
- skpA (SCF ubiquitin ligase subunit skpA)

GO term: kinetochore organization
A process that is carried out at the cellular level which results in the assembly, arrangement of constituent parts, or disassembly of the kinetochore, a multisubunit complex that is located at the centromeric region of DNA and provides an attachment point for the spindle microtubules.
Identifier: GO:0051383
Synonyms: kinetochore organisation
Parent terms: is a chromosome organization
Child terms with annotated genes: kinetochore assembly (15)
